BIM-BCL-2 complex
Rattus norvegicus, Gene Ontology annotations

A heterodimeric protein complex consisting of BIM and BCL-2, members of the Bcl-2 family of anti- and proapoptotic regulators.

Identifier: GO:0097141
Parent terms: is a Bcl-2 family protein complex
Aspect: cellular component
Evidence codes: IBA biological aspect of ancestor; ISO sequence orthology

Genes annotated directly (1):
- Bcl2l11 (Bcl2-like 11): part of, IBA; ISO
